Organism: Danio rerio
Source: Gene Ontology annotations
Aspect: biological process
Evidence codes: IMP mutant phenotype

Genes annotated directly (1):
- atoh1a (atonal bHLH transcription factor 1a): acts upstream of or within, IMP PMID:11287207

GO term: auditory receptor cell fate determination
The process in which a cell becomes capable of differentiating autonomously into an auditory hair cell regardless of its environment; upon determination, the cell fate cannot be reversed.
Identifier: GO:0042668
Synonyms: auditory hair cell fate determination
Parent terms: is a neuron fate determination; part of auditory receptor cell fate commitment
